Organism: Homo sapiens
Source: KEA3, PIPs library
Content: binding partners predicted by PIPs

Interacting proteins (24):
- SGK2 (serum/glucocorticoid regulated kinase 2)
- PRKCI (protein kinase C iota)
- PRKCZ (protein kinase C zeta)
- RELA (RELA proto-oncogene, NF-kB subunit)
- IQGAP1 (IQ motif containing GTPase activating protein 1)
- IQGAP2 (IQ motif containing GTPase activating protein 2)
- EIF4E (eukaryotic translation initiation factor 4E)
- ACTG1 (actin gamma 1)
- BLNK (B cell linker)
- DLG1 (discs large MAGUK scaffold protein 1)
- PABPC1 (poly(A) binding protein cytoplasmic 1)
- LYN (LYN proto-oncogene, Src family tyrosine kinase)
- SGK1 (serum/glucocorticoid regulated kinase 1)
- CAMKK1 (calcium/calmodulin dependent protein kinase kinase 1)
- CAV1 (caveolin 1)
- PRKCG (protein kinase C gamma)
- BTK (Bruton tyrosine kinase)
- CGA (glycoprotein hormones, alpha polypeptide)
- CALM2 (calmodulin 2)
- MYF5 (myogenic factor 5)
- SGK3 (serum/glucocorticoid regulated kinase family member 3)
- ITPKA (inositol-trisphosphate 3-kinase A)
- PRKCE (protein kinase C epsilon)
- SH3BP2 (SH3 domain binding protein 2)

Kinase: CAMK1 (calcium/calmodulin dependent protein kinase I)
